# orexin receptor activity

Organism: Gallus gallus
Source: Gene Ontology annotations
Aspect: molecular function
Evidence codes: IEA electronic annotation

Combining with orexin to initiate a change in cell activity.

Genes annotated directly (1):
- HCRTR2 (hypocretin receptor 2): enables, IEA

Identifier: GO:0016499
Parent terms: is a G protein-coupled peptide receptor activity
